# PMC9019629-DAD2-14-e12280-s002.xlsx-Table S8 - pQTL look-up-Unnamed 3

Organism: Homo sapiens
Source: Enrichr library Rummagene signatures
Set type: gene sets mined from supplementary tables of open-access papers
Resource: https://rummagene.com/

Labelled up (38):
ALPG, ALPI, ALPP, ANXA2, ANXA2P2, ASAH2, C1QC, CBLN1, CCL15, CCL23, CSF3, CST8, DHFR, DHFR2, DYNLRB1, EPHA1, F11, F7, GDF15, IL1RAP, IL3RA, IMPDH2, KLK6, KYNU, LRPAP1,
LYZ, MAP2K4, MAPKAPK5, MATN3, PCSK7, PDCD1LG2, PLA2G2A, PLG, RNASE6, SERPINA3, TBCA, VEGFA, YBX2

Study: PMC9019629
